# SUMO conjugating enzyme activity

Organism: Caenorhabditis elegans
Source: Gene Ontology annotations
Aspect: molecular function
Evidence codes: IBA biological aspect of ancestor; IDA direct assay

Isoenergetic transfer of SUMO from one protein to another via the reaction X-SUMO + Y = Y-SUMO + X, where both the X-SUMO and Y-SUMO linkages are thioester bonds between the C-terminal amino acid of SUMO and a sulfhydryl side group of a cysteine residue.

Genes annotated directly (1):
- ubc-9 (SUMO-conjugating enzyme UBC9): enables, IDA (has input sop-2) PMID:15107848; IDA (has input polh-1) PMID:19111656; IDA (has input xbp-1) PMID:24933177; IBA

Identifier: GO:0061656
Parent terms: is a SUMO transferase activity; is a ubiquitin-like protein conjugating enzyme activity
